Organism: Homo sapiens
Source: Harmonizome dataset Pathway Commons Protein-Protein Interactions
Set type: interacting protein
Association: protein-protein associations from low-throughput or high-throughput protein-protein interaction data
Measurement: association by data aggregation

Genes (1179):
ABCD3, ABCF1, ABCF3, ABI1, ABR, ACAP2, ACIN1, ACSF2, ACTB, ACTL6A, ACTR1A, ACTR2, ADNP, ADRM1, AFG2A, AFG2B, AGK, AGPS, AHNAK, AKAP8, ALDH9A1, ANAPC1, ANAPC2, ANAPC7, ANKFY1,
ANLN, ANXA11, ANXA6, ANXA7, ANXA9, AP1B1, AP1S1, AP2A1, AP2A2, AP2B1, AP2M1, AP3B1, AP3D1, AP3M1, AP3S1, APBB1IP, API5, APPL2, AQR, ARAF, ARAP1, ARAP3, ARCN1, ARF4, ARF5,
ARF6, ARFGEF1, ARFGEF2, ARFIP1, ARFRP1, ARGLU1, ARHGAP1, ARHGAP17, ARHGAP18, ARHGAP8, ARHGEF1, ARHGEF10L, ARHGEF2, ARHGEF26, ARID1A, ARL15, ARL2, ARL5A, ARL6IP1, ARL8B, ATAD1, ATG13, ATG3, ATM, ATP6V0C,
ATP6V1A, ATP6V1B2, ATP6V1C2, ATP6V1D, ATP6V1E1, ATP6V1H, ATR, ATRX, AURKA, AURKB, BABAM1, BAIAP2, BAZ1A, BCAP31, BCAS2, BCL7C, BCLAF1, BID, BIN1, BLM, BLOC1S1, BLOC1S2, BLOC1S4, BNIP1, BRD2,
BRD4, BRD7, BRD8, BRIX1, BTAF1, BUB1, BUB1B, BUB3, BZW1, BZW2, CAB39, CALM1, CALR, CAND1, CAPG, CAPZA1, CARD10, CASK, CCNB1, CCNT1, CCT2, CCT3, CCT4, CCT5, CCT6A,
CCT7, CCT8, CDC16, CDC20, CDC23, CDC27, CDC37, CDC42, CDC42BPB, CDC42BPG, CDC42SE2, CDC5L, CDC73, CDIPT, CDK1, CDK11A, CDK12, CDK3, CDK5, CDK9, CDKN2AIP, CHD1L, CHD3, CHD4, CHD7,
CHD8, CHEK1, CHERP, CHMP6, CHP1, CIB1, CISD2, CKAP4, CKAP5, CLASP1, CLASP2, CLCN7, CLINT1, CLN5, CLNS1A, CLP1, CLPB, CLTA, CNKSR2, CNOT1, CNOT10, CNOT12, CNOT3, CNP, COG3,
COG4, COG5, COPA, COPB1, COPB2, COPE, COPG1, COPG2, COPS3, COPS5, COPS6, COPZ1, CPLX1, CPNE3, CPSF1, CPSF2, CPSF3, CPSF4, CPSF7, CSE1L, CSK, CSNK1D, CSNK2A2, CSTF3, CTNNA1,
CTNND1, CTSA, CTTN, CUL1, CUX1, CWC15, DBN1, DCTN1, DCTN2, DDB1, DDX1, DDX17, DDX19A, DDX19B, DDX21, DDX23, DDX39A, DDX39B, DDX3X, DDX41, DDX42, DDX46, DDX47, DDX5, DDX6,
DEPDC7, DGKQ, DHRS4, DHX15, DHX8, DHX9, DIAPH1, DIAPH3, DIDO1, DMAP1, DNAJA1, DNAJC13, DNM1L, DNM2, DOCK1, DOCK2, DOCK5, DOCK8, DOP1B, DPF2, DRG1, DSP, DTNBP1, DTYMK, DUSP3,
DYNC1H1, DYNC1I2, DYNC1LI1, DYNC1LI2, DYNC2H1, DYNLL1, DYNLRB1, E2F1, EBNA1BP2, ECSIT, ECT2, EDC4, EEF1A1, EEFSEC, EFTUD2, EGFR, EHD1, EHD4, EHMT1, EIF2B4, EIF2D, EIF2S1, EIF2S2, EIF2S3, EIF3B,
EIF3E, EIF3G, EIF3H, EIF3I, EIF3L, EIF4A1, EIF4A2, EIF4A3, EIF4G2, EIF5B, ELAVL1, ELF2, ELMO3, ELP1, ENAH, EPB41L2, EPB41L3, EPB41L5, EPHB2, EPPK1, EPS8L2, ERAL1, ERBB3, ERBIN, ERCC1,
ERCC6L, ERGIC1, ERGIC2, ERLIN2, ETF1, ETV6, EWSR1, EXOC1, EXOC2, EXOC3, EXOC4, EXOC5, EXOC6, EXOC7, EXOC8, EXOSC10, EXOSC6, EXPH5, FAF1, FANCD2, FANCI, FAR1, FASN, FBXO3, FBXO6,
FEN1, FERMT1, FGD3, FGD4, FHOD1, FIG4, FIP1L1, FLII, FLNA, FNBP1L, FUBP1, FUS, FYTTD1, G3BP2, GADD45GIP1, GALC, GAPDH, GAPVD1, GATAD2A, GATAD2B, GBA1, GBF1, GCN1, GDI2, GEMIN4,
GEMIN6, GLDC, GM2A, GMPS, GNA11, GNA14, GNAQ, GNAS, GNB3, GNPAT, GOLGA7, GOLGB1, GOLIM4, GOLPH3, GOLPH3L, GOLT1B, GOPC, GOSR1, GOSR2, GPRC5A, GPS2, GRTP1, GSDME, GSK3B, GSPT1,
GTF2I, GTF3C1, GTF3C2, GTF3C3, GTF3C4, GTF3C5, GTPBP1, GTPBP4, GULP1, HAUS1, HAUS3, HAUS7, HAX1, HBS1L, HDAC1, HDAC2, HDLBP, HELLS, HGS, HIC2, HIP1, HIP1R, HIRA, HLA-B, HLA-DPA1,
HLA-DPB1, HLA-DQA1, HLA-DQA2, HLA-DQB1, HLA-DQB2, HLA-DRA, HLA-DRB1, HLA-DRB3, HLA-DRB4, HLA-DRB5, HLTF, HNRNPA0, HNRNPA1, HNRNPA2B1, HNRNPA3, HNRNPAB, HNRNPC, HNRNPD, HNRNPF, HNRNPH1, HNRNPK, HNRNPM, HNRNPR, HNRNPU, HOOK1,
HOOK2, HSD17B4, HSP90AA1, HSP90AB1, HSP90B1, HSPA12A, HSPA5, HSPA6, HSPA8, HSPB1, HSPD1, HTATSF1, HTT, HUWE1, IK, IKBKE, ILF2, ILF3, ILK, IMPDH2, INTS1, INTS12, INTS13, INTS3, INTS6,
INTS8, IPO5, IPO7, IPO9, IQGAP1, IQGAP2, IRF9, IST1, ITPK1, JAK1, KANSL1, KAT2B, KDM1A, KHDRBS1, KIF21A, KIF27, KIF2C, KIF4A, KIF5A, KIF5B, KIFBP, KLC1, KLC2, KLC4, KMT2D,
KNL1, KNTC1, KPNA1, KPNA2, KPNB1, KTI12, LAMP1, LAMP2, LAMTOR3, LANCL1, LAS1L, LDLRAP1, LEMD3, LENG9, LIMS1, LIN7C, LMNA, LMO7, LRBA, LRPPRC, LRRC1, LRRC40, LRRC47, LRWD1, LSG1,
LUC7L2, LYN, MACF1, MAD1L1, MAD2L1, MAGED2, MAGEE2, MAP1S, MAP2K2, MAP2K3, MAP2K4, MAP2K7, MAP7, MAPK1, MAPK13, MAPK14, MAPK3, MAPK8, MAPKAPK2, MARK2, MATR3, MAX, MBD3, MCM2, MCM6,
MDN1, MED12, MED12L, MED16, MED4, MELK, MEPCE, METTL13, MLH1, MLKL, MOB1B, MON2, MORF4L1, MORF4L2, MOSPD2, MPP2, MRE11, MSH2, MSH6, MTA2, MTA3, MTOR, MTREX, MVB12A, MVP,
MYBBP1A, MYC, MYH9, MYO15B, MYO6, MYOF, MYSM1, NAAA, NACC1, NAGLU, NAPA, NAPG, NAT10, NBN, NCAPD2, NCAPG, NCAPH, NCOR1, NCOR2, NCSTN, NDC80, NDUFS1, NEDD1, NEK6, NEK9,
NELFB, NELFCD, NEU1, NF1, NF2, NFIC, NFKB2, NIBAN2, NIPBL, NKIRAS2, NOLC1, NONO, NPM1, NR2C2, NR2F2, NR2F6, NRAS, NRG1, NSF, NSUN5, NUCLEOLIN, NUDC, NUDT21, NUF2, NUP107,
NUP153, NUP155, NUP37, NUP93, OBSL1, OLA1, ORC2, ORC3, OSBP, OSBPL11, OSBPL3, OSBPL8, OXSR1, PABPC1, PABPN1, PACSIN2, PAK1, PAK4, PAN2, PARP1, PARP4, PARVA, PARVB, PAXIP1, PBRM1,
PCBP1, PCBP2, PCF11, PCNT, PCTP, PCYOX1, PDCD4, PDCD6IP, PDLIM7, PDS5A, PDS5B, PDZD8, PELO, PELP1, PEX1, PEX10, PEX13, PEX14, PEX16, PEX19, PEX2, PEX3, PEX5, PFKM, PFKP,
PGAM5, PHGDH, PHLDA2, PHLDA3, PICALM, PICK1, PIK3R1, PIK3R4, PINK1, PITPNA, PITPNM1, PKN2, PKP3, PLA2G4A, PLEC, PLEK2, PLEKHA1, PLEKHF2, PLIN3, PLK1, PLRG1, PMF1, PNN, POGZ, POLD1,
POLE, POLR1C, POLR2A, POLR2E, POLR3D, POLR3E, PPFIA1, PPM1B, PPM1D, PPP1CA, PPP2R1A, PPP2R1B, PPP2R2A, PPP2R2D, PPP5C, PPP6R3, PPT1, PRCC, PRKAA1, PRKAA2, PRKAB1, PRKAB2, PRKAG1, PRKAG2, PRKAR2A,
PRKDC, PRP4K, PRPF19, PRPF3, PRPF40A, PRPF6, PRPF8, PSAP, PSEN1, PSMC1, PSMC2, PSMC3, PSMC4, PSMC5, PSMC6, PSMD1, PSMD11, PSMD12, PSMD13, PSMD2, PSMD3, PSTPIP2, PTBP1, PTBP2, PTBP3,
PTK2, PTK2B, PTP4A1, PTPN1, PTPN6, PTPN9, PUF60, PUM1, PUM2, PURA, PWP1, RAB13, RAB18, RAB1A, RAB1B, RAB20, RAB21, RAB25, RAB2A, RAB35, RAB3GAP2, RAB43, RAB5A, RAB5B, RAB7A,
RAB8A, RAB9A, RABL2A, RAC1, RACGAP1, RAD18, RAD21, RAD50, RAE1, RALA, RALB, RALY, RANBP1, RANBP2, RANGAP1, RAP1A, RAP1GDS1, RAP2B, RAVER1, RB1, RBBP4, RBBP5, RBBP7, RBM10, RBM14,
RBM15, RBM17, RBM39, RBM4, RBM45, RBM7, RBMX, RBX1, RCOR1, REPS1, RFC2, RFC3, RFC4, RFC5, RFX1, RFX5, RHEB, RHOA, RHOF, RHOG, RHOT1, RHOT2, RIC8A, RIF1, RIN1,
RING1, RINT1, RIOK1, RMND1, RNF130, RNF17, RNF2, RNF32-DT, RNH1, ROCK1, ROCK2, RPAP1, RPL12, RPL13, RPL19, RPL22, RPL23A, RPL24, RPL3, RPL31, RPL36, RPL4, RPL7A, RPL8, RPLP0,
RPS13, RPS14, RPS18, RPS19, RPS25, RPS3, RPS6KA1, RPS6KA3, RPS6KA4, RPS6KA5, RPS6KB2, RRAS, RRAS2, RSU1, RTCB, RUFY1, RUVBL1, RUVBL2, RXRB, SACM1L, SART1, SCAF8, SCAMP1, SCAMP2, SCAMP3,
SCAMP4, SCARB2, SCFD2, SCRIB, SCYL1, SCYL2, SDF4, SEC22B, SEC23A, SEC23B, SEC24C, SEC31A, SEC31B, SEC61A1, SEC61B, SEC61G, SEH1L, SEL1L, SELENBP1, SENP3, SEPTIN10, SEPTIN11, SEPTIN2, SEPTIN7, SEPTIN8,
SEPTIN9, SETX, SF3A1, SF3A2, SF3A3, SF3B1, SF3B2, SF3B3, SF3B4, SFI1, SFPQ, SFT2D2, SGK3, SH2D3A, SH3BP1, SH3GL2, SH3GLB1, SH3GLB2, SHC1, SHD, SHOC2, SHROOM3, SIGMAR1, SIN3A, SKP1,
SLC30A9, SMAD2, SMAD4, SMARCA2, SMARCA5, SMARCAD1, SMARCB1, SMARCC1, SMARCC2, SMARCD1, SMARCE1, SMC1A, SMC2, SMC3, SMC4, SMCHD1, SMN2, SMURF1, SNAP23, SNAP29, SNAPC4, SNAPIN, SND1, SNF8, SNRNP200,
SNRNP40, SNRNP70, SNRPA, SNRPA1, SNRPB2, SNRPD1, SNRPD3, SNRPE, SNTB2, SNUPN, SNW1, SNX1, SNX12, SNX13, SNX14, SNX15, SNX17, SNX2, SNX27, SNX3, SNX4, SNX5, SNX6, SNX7, SNX8,
SNX9, SPC25, SPEN, SPTAN1, SPTBN1, SQSTM1, SREK1, SRP19, SRP54, SRP68, SRP72, SRRM1, SRRM2, SRSF1, SRSF11, SRSF2, SRSF3, SRSF4, SRSF5, SRSF6, SRSF7, SSUH2, STAB1, STAG1, STAG2,
STAM, STARD7, STAT1, STAT3, STAT5A, STAT5B, STAT6, STEAP3, STK24, STK38, STK39, STOML2, STX12, STX17, STX18, STX3, STX4, STX5, STX7, STXBP2, STXBP3, SUGT1, SUMO1, SUMO2, SUMO3,
SUPT16H, SUPV3L1, SYK, SYMPK, SYNCRIP, SYNJ2BP, TAF1, TAF12, TAF15, TAF5L, TAF9, TAGLN2, TANC2, TAOK1, TAOK3, TAP1, TAP2, TARDBP, TBC1D1, TBC1D10B, TBC1D15, TBC1D17, TBC1D4, TBC1D9B, TBK1,
TBL1XR1, TCP1, TCP11L1, TELO2, TGFBRAP1, THAP1, THOC1, THOC2, THRAP3, TIAL1, TJP2, TLN1, TLN2, TM9SF1, TMED1, TMOD3, TMPO, TNFAIP2, TNFAIP3, TNFAIP8, TNIP3, TNK1, TNPO1, TOX4, TPR,
TPX2, TRAF4, TRAP1, TRAPPC3, TRAPPC4, TRAPPC5, TRIM21, TRIM28, TRIP12, TRIP13, TRMT1L, TRRAP, TRUB1, TSC1, TSG101, TTC1, TTC19, TTI1, TTK, TUBA1A, TUBA1B, TUBA1C, TUBA3E, TUBA4A, TUBB,
TUBB1, TUBB2A, TUBB2B, TUBB3, TUBB4A, TUBB4B, TUBB6, TUBB8, TUBG1, TUBG2, TUBGCP2, TUBGCP3, TUBGCP4, TUFM, TWF1, TXLNA, U2AF1, U2AF2, U2SURP, UBA5, UBC, UBE2M, UBE2N, UBE2Q1, UBE2S,
UBL4A, UBN1, UCHL5, ULK2, UMPS, UNC45A, UNC93B1, UPF1, UPF2, URGCP, USE1, USO1, USP10, USP24, USP39, USP48, USP9X, VAC14, VAMP3, VAPA, VAPB, VASP, VIM, VPS11, VPS16,
VPS18, VPS25, VPS26A, VPS28, VPS29, VPS33A, VPS33B, VPS35, VPS36, VPS37B, VPS39, VPS45, VPS51, VPS52, VRK1, VTA1, WAPL, WASH2P, WASHC4, WASHC5, WDFY1, WDFY3, WDR18, WDR26, WDR33,
WDR5, WDR6, WIZ, WLS, WRNIP1, XPO4, XPO5, XPO6, XPO7, XPOT, XRCC6, XRN2, YBX3, YEATS4, YIF1A, YKT6, YLPM1, YTHDC2, YWHAB, YWHAE, YWHAH, YY1, ZBTB7C, ZC3HC1, ZFPL1,
ZNF326, ZNF638, ZW10, ZWILCH

Set: KIF11
kinesin family member 11. This gene encodes a motor protein that belongs to the kinesin-like protein family. Members of this protein family are known to be involved in various kinds of spindle dynamics. The function of this gene product includes chromosome positioning, centrosome separation and establishing a bipolar spindle during cell mitosis. [provided by RefSeq, Jul 2008] (NCBI Entrez Gene Database, 3832)
Link: http://www.ncbi.nlm.nih.gov/gene/3832
